Organism: Macaca mulatta
Source: Gene Ontology annotations
Aspect: biological process
Evidence codes: IEA electronic annotation

Genes annotated directly: involved in, IEA (4):
CCNA2 HINFP NPAT MAP3K11

Further genes annotated to more specific terms (47):
ACVR1B CACUL1 CCNA1 CCNB1 CCNB2 CCNB3 CCND1 CCND3 CCNE1 CCNE2 CCNF CCNG1 CCNG2 CCNI CCNI2 CCNJ CCNJL CCNO CDK1 CDK4 CDK6 CDKN1B CUL1 CUL2 E2F3
EIF4E EIF4EBP1 F6ZX38 GPR132 LATS1 LATS2 LOC114675532 MYC PHF8 PIM2 PLK2 PLK3 POLE PPP6C RCC1 RPS6KB1 SKP2 SPDYA TRIM71 USP26 USP29 USP37

GO term: cell cycle G1/S phase transition
The cell cycle process by which a cell in G1 phase commits to S phase.
Identifier: GO:0044843
Parent terms: is a cell cycle phase transition
Child terms with annotated genes: G1/S transition of mitotic cell cycle (49)
